Organism: Homo sapiens
Source: CellMarker 2.0
Tissue: Blood
Condition: normal

Marker genes (3):
- CD27 (CD27 molecule): experiment (PMID 34802108)
- CD40LG (CD40 ligand): experiment (PMID 34802108)
- IgD: experiment (PMID 34802108)

Cell type: IgM memory B cell, Blood
Cell Ontology: CL:0000971
Papers: Immunological Evaluation of Patients Affected with Jacobsen Syndrome Reveals Profound Not Age-Related Lymphocyte Alterations. Journal of clinical immunology 2021 (PMID 34802108)
